Organism: Homo sapiens
Source: miEAA, miRTarBase mature

microRNAs (1):
hsa-miR-335-5p

microRNA set: KLHDC7B
